GO term: structural constituent of bone
Species: Macaca mulatta
Database: Gene Ontology annotations
Description: The action of a molecule that contributes to the structural integrity of bone.
Identifier: GO:0008147
Parent terms: is a structural molecule activity
Aspect: molecular function
Evidence codes: IBA biological aspect of ancestor; ISS sequence or structural similarity

Genes annotated directly (1):
- BGLAP (bone gamma-carboxyglutamate protein): enables, IBA; ISS
